# 18163890-Table3

Organism: Homo sapiens
Source: Harmonizome dataset GeneSigDB Published Gene Signatures
Set type: PubMedID
Association: gene-PubMedID associations by PubMedID of publication reporting gene signature
Measurement: association by data aggregation

Genes (19):
- ALDH6A1 (aldehyde dehydrogenase 6 family member A1)
- ANK3 (ankyrin 3)
- BPHL (biphenyl hydrolase like)
- CCNH (cyclin H)
- CDKN1A (cyclin dependent kinase inhibitor 1A)
- DSC2 (desmocollin 2)
- EFHD1 (EF-hand domain family member D1)
- ELF1 (E74 like ETS transcription factor 1)
- EPHX2 (epoxide hydrolase 2)
- GAB1 (GRB2 associated binding protein 1)
- ICAM3 (intercellular adhesion molecule 3)
- MAP3K11 (mitogen-activated protein kinase kinase kinase 11)
- MME (membrane metalloendopeptidase)
- NELL2 (neural EGFL like 2)
- PROS1 (protein S)
- SELENOP (selenoprotein P)
- SMARCE1 (SWI/SNF related BAF chromatin remodeling complex subunit E1)
- TGFA (transforming growth factor alpha)
- WT1 (WT1 transcription factor)

Study: PMID:18163890
Link: http://genesigdb.org/genesigdb/signaturedetail.jsp?signatureId=18163890-Table3
